Organism: Homo sapiens
Source: Enrichr library BioPlex 2017
Set type: proteins that physically interact with the named protein or belong to its complex
Resource: http://bioplex.hms.harvard.edu/

Genes (11):
- COL10A1 (collagen type X alpha 1 chain)
- CCDC82 (coiled-coil domain containing 82)
- ZNF490 (zinc finger protein 490)
- FUOM (fucose mutarotase)
- GPR21 (G protein-coupled receptor 21)
- GTF2E2 (general transcription factor IIE subunit 2)
- MEPE (matrix extracellular phosphoglycoprotein)
- AKIRIN2 (akirin 2)
- USP47 (ubiquitin specific peptidase 47)
- SLC16A11 (solute carrier family 16 member 11)
- SNRNP27 (small nuclear ribonucleoprotein U4/U6.U5 subunit 27)

Gene set: TOMM34
